# ZNF280B human tf ARCHS4 coexpression

Organism: Homo sapiens
Source: Enrichr library ARCHS4 TFs Coexp
Set type: genes whose expression correlates most with the named gene across public RNA-seq samples
Resource: http://amp.pharm.mssm.edu/archs4

Genes (299):
TRA2A, TBL1XR1, SLC25A48, CARMIL1, EFNA5, VSIG10, DCUN1D4, MIMS1, SCG5, GJD2, NEK8, RP11-484L7.1, WTAP, TPH1, TENT5A, TTBK2, PCNX2, DNAJC3, RRP15, FAM124A, ZNF382, GTF2IP13, ZNF286A, RO60, PHACTR2,
CCNC, ZNF451, DNMT3A, NEK1, HTATSF1P1, SPATA4, TRIM59, CRIPTO3, RSKR, TOR1AIP2, MRPS23, AFG2A, MYO15A, RSRC1, NOG, CALM2, ZNF578, KIF6, SBNO1, TMEM209, ZNF397, ZNG1E, FNIP1, SYCP3, AC083899.1,
TMEM33, CRIPT, BARD1, ZNF93, SSR1, PAK3, SRP9, SLC60A2P1, SNRPN, EYA3, ZDHHC8BP, VMA21, AIG1, TVP23B, RPL32P3, SHOX, ZSWIM2, GBP1P1, ZNF268, RPL3P2, TBC1D24, ZNF426, DCUN1D3, SLC25A21, AC006509.7,
RP11-93O17.2, NUDT19, SEC22B, UBE2V2, ACVR2A, PFKFB2, RP11-123C21.2, ZC3H8, ZNF714, ZNF100, MAPK1IP1L, PDGFA, TMED4, MAS1, RP11-217O12.1, KSR2, IDH1, RP11-179A10.2, MOGAT3, ZNF814, ZNF99, EXOSC9, STRN3, BROX, RP11-307A17.2,
ZNF333, CDKL1, SUZ12P1, UBE2W, LSM12, LCTL, CACUL1, RHOXF2, ACOXL, CAPZA1, CBX5, ZNF969P, SET, RP5-928E24.4, PAFAH1B2, ANKRD40, Z97634.3, C1orf167, IAPP, BEX1, CYP4V2, ERO1B, ZNF286B, ETNK1, CXADR,
MEIOC, MRPL42, THAP5, RP4-569D19.5, CTD-2554C21.2, LYPD4, SUGT1, SALL4, CHST5, ESCO2, NEUROD1, DCAF13, PGBD4, TMTC3, TP53BP1, RP11-154D6.2, ERCC4, UBTFL9, SHISAL2B, EIF4E, DCUN1D1, ZNF202, SAR1A, PCSK2, CTD-2521M24.4,
RAD52, CEP41, G6PC2, ITPRIPL1, CNOT9, ZNF716, RP11-24B13.2, VRK3, UBE2N, SKIDA1, FXYD2, OR7D2, SLC35G2, AEBP2, CCDC138, LRTM1, SKIL, CSNK1A1, ZNF891, BCL10, SLX4IP, ALG14, FAM153B, DDX25, SPATA17,
THUMPD1, ZNF626, SNTG2, SAR1B, BMS1P16, NT5DC3, AP006285.1, MARVELD2, PAN3, DHX36, GAN, EAF1, RP11-113I24.1, MIER1, PDE11A, ZNF66, MIX23, LPIN3, ZNF121, CDK7, RP11-229P13.2, SCLY, DNAJC24, TLK1, CIBAR1P2,
PCDHB1, RANBP17, NPFFR1, AP006285.2, ZNF43, HMGCLL1, LLNLF-187D8.1, RNFT2, ANP32E, RP4-635E18.9, LRRC36, PPP1CB, PTEN, RP11-111M22.2, PSMD12, IAH1, RHOXF2B, AC110926.4, INS, NTNG1, TSLIG1, NR6A1, MYO3B, PDZD7, BCDIN3D,
CEP152, EFCAB6, C2orf68, CEP43, CD200, SGCE, FOXP2, C6orf62, FAM76A, ZDHHC2, CCDC27, CNOT7, WNK3, XRRA1, WIPF3, TMEM41B, CHP1, LIPH, TVP23C, SRSF3, MARCHF6, RP11-2H8.4, SPMIP5, ZNF253, MORF4L1,
NDUFA5, ATP1A4, CNR2, ZNF688, LCLAT1, TTC39C, PRDX3, ZNF215, MARCKSL1P2, RGS9, SRSF6, PIAS2, MTPAP, CSTL1, AC073065.3, ZBTB8B, CPEB1, APOOL, MIXL1, CADM1, GPLD1, AC144530.1, FER1L5, ARL17B, DAAM1,
HACD3, MTHFD2P1, GCNT4, TFAP4, BAG4, RP11-613G13.1, PDCD6IPP2, RP11-354K4.1, STPG1, HMGN1P14, ZNF850, ZNF583, TIAL1, ARHGEF26, DCP2, RNF122, PPIL4, RP11-515E23.1, ANO5, KIAA1210, EXOSC6, SLC30A7, LIN7C, RIC3
